Organism: Homo sapiens
Source: Enrichr library Rare Diseases GeneRIF ARCHS4 Predictions
Set type: genes associated with a disease
Resource: https://www.ncbi.nlm.nih.gov/gene/about-generif

Genes (200):
LRRC59, CENPB, NUCB1, ATXN2L, RAD23B, BAG6, LRP5, FLII, C2CD2, CDK16, HNRNPL, CNOT12, POR, RHOB, BLTP2, INTS1, GTF3C1, STAR, MINK1, LGALS3BP, LARP1, GCN1, PTPA, DLST, GNB2,
SULT2A1, IL6ST, MYO1C, FAM168B, MPRIP, PDXK, CYP21A2, ST3GAL4, SLC39A7, PTBP1, CYP17A1, SDF4, CAPNS1, GBF1, SBF1, CYP11B1, ADCY6, GNB1, HTT, ICMT, NOP9, INPPL1, SUPT6H, SEPTIN9, DDB1,
SCARB1, C7, NAGLU, DAG1, INF2, ARHGAP35, SLC27A4, RETSAT, SLC39A14, BSG, ATRN, LAMB2, TNS3, KDM5C, FDXR, FAM120A, MLEC, ACIN1, ABL1, U2AF2, RRBP1, DHCR24, CERS2, SLC4A2, MOGS,
KHSRP, REPIN1, ANKRD52, ZC3H7B, EIF4G1, GNA11, TMEM63B, DNM2, EPHX1, LYVE1, PLXNB2, GNS, PCNX3, SMG5, DAB2IP, BOK, SPTBN1, ARHGEF11, CARM1, GANAB, SEC16A, INCENP, PC, PRRC2A, ALDH3A2,
HDLBP, ANAPC2, TBX3, ATP2A2, GRAMD1B, SURF4, ZDHHC5, CTNND1, ATP1A1, STRN4, TBC1D9B, EIF3B, SEC61A1, ECE1, MGAT4B, CANT1, AP3D1, ACADVL, GRINA, FLNB, C4B, SLC12A4, SCAP, SCAF1, KIF1C,
P4HB, DVL3, CYP11A1, ILRUN, OGDH, PLCB3, PTTG1IP, VAV2, KIAA2013, FDX1, NCOR2, NPLOC4, RUSF1, TAOK2, CCAR2, PTPN23, CLPTM1, PRPF8, ANO6, NELFB, CLUH, NOMO2, LSS, ADIPOR2, NEURL1B,
NR5A1, EEF2, HSD3B2, ATXN7L3, PRPF19, UPF1, USP19, UBA1, MFN2, RPTOR, TM9SF3, NDST1, AKT1S1, PSMD3, TM9SF4, APH1A, LONP1, ARFGEF2, TRAF7, SREBF2, NUMA1, ERF, CDC42BPB, CLTC, SENP3,
FOXO4, LDLR, HDGF, GASK1B, ZNF664, NACC1, PHRF1, AKT1, NFE2L1, HUWE1, SND1, FGFRL1, NOMO1, GPR107, ERGIC1, CTNNA1, SZRD1, PRKCSH, AGPAT3, TSPAN9, SMARCD2, BCAR1, SCRIB, ACTN4, HNRNPUL1

Set: Adrenal cancer
